# dilated cardiomyopathy deregulated

Organism: Homo sapiens
Source: miEAA, Published Diseases mature

microRNAs (211):
hsa-miR-484, hsa-miR-662, hsa-miR-633, hsa-miR-1207-5p, hsa-miR-486-3p, hsa-miR-1272, hsa-miR-552-3p, hsa-miR-28-5p, hsa-miR-545-3p, hsa-miR-551b-3p, hsa-miR-1537-3p, hsa-miR-516b-5p, hsa-miR-520d-5p, hsa-miR-96-5p, hsa-miR-106a-5p, hsa-miR-558, hsa-let-7c-5p, hsa-miR-1227-3p, hsa-miR-133b, hsa-miR-18a-3p, hsa-miR-124-3p, hsa-miR-130a-5p, hsa-miR-31-3p, hsa-miR-222-3p, hsa-miR-548c-5p,
hsa-miR-188-3p, hsa-miR-432-3p, hsa-miR-340-5p, hsa-miR-1246, hsa-miR-624-3p, hsa-miR-522-5p, hsa-miR-320a-3p, hsa-miR-324-5p, hsa-miR-584-5p, hsa-miR-1225-5p, hsa-miR-873-5p, hsa-miR-146b-3p, hsa-miR-19b-3p, hsa-miR-501-5p, hsa-miR-151a-3p, hsa-miR-373-3p, hsa-miR-497-3p, hsa-miR-1206, hsa-miR-325, hsa-miR-200b-5p, hsa-miR-140-3p, hsa-miR-122-3p, hsa-miR-1278, hsa-miR-509-5p, hsa-miR-1538,
hsa-miR-518f-3p, hsa-miR-34a-3p, hsa-miR-152-3p, hsa-miR-144-5p, hsa-let-7f-2-3p, hsa-miR-302b-3p, hsa-miR-421, hsa-miR-433-3p, hsa-miR-622, hsa-miR-18b-5p, hsa-miR-26b-5p, hsa-miR-1294, hsa-miR-518c-5p, hsa-miR-597-5p, hsa-miR-25-5p, hsa-miR-582-5p, hsa-miR-296-5p, hsa-miR-653-5p, hsa-miR-185-5p, hsa-miR-891b, hsa-let-7d-3p, hsa-miR-20b-5p, hsa-miR-18a-5p, hsa-miR-411-5p, hsa-miR-22-3p,
hsa-miR-708-5p, hsa-miR-122-5p, hsa-miR-578, hsa-miR-451a, hsa-miR-330-5p, hsa-miR-519c-5p, hsa-miR-105-5p, hsa-miR-607, hsa-miR-606, hsa-miR-302c-5p, hsa-miR-384, hsa-miR-1286, hsa-miR-187-5p, hsa-miR-518a-3p, hsa-miR-595, hsa-miR-216b-5p, hsa-miR-934, hsa-miR-508-5p, hsa-miR-374b-5p, hsa-miR-129-1-3p, hsa-miR-604, hsa-miR-520d-3p, hsa-miR-346, hsa-miR-561-3p, hsa-miR-1912-3p,
hsa-miR-521, hsa-miR-892a, hsa-miR-1909-3p, hsa-miR-1260a, hsa-miR-29b-2-5p, hsa-miR-1228-5p, hsa-miR-101-5p, hsa-miR-379-3p, hsa-miR-519d-3p, hsa-miR-139-3p, hsa-miR-450b-3p, hsa-miR-485-5p, hsa-miR-380-5p, hsa-miR-487b-3p, hsa-miR-548l, hsa-let-7g-3p, hsa-miR-194-5p, hsa-miR-302c-3p, hsa-let-7e-3p, hsa-miR-598-3p, hsa-miR-770-5p, hsa-miR-548i, hsa-miR-301a-3p, hsa-miR-1303, hsa-miR-611,
hsa-miR-181b-5p, hsa-miR-520a-5p, hsa-miR-454-3p, hsa-miR-548p, hsa-miR-582-3p, hsa-let-7i-5p, hsa-miR-20a-3p, hsa-miR-1238-3p, hsa-miR-525-3p, hsa-miR-30c-1-3p, hsa-miR-181c-5p, hsa-miR-181a-3p, hsa-miR-668-3p, hsa-miR-767-5p, hsa-miR-219a-5p, hsa-miR-34b-5p, hsa-miR-485-3p, hsa-miR-513a-3p, hsa-miR-1914-3p, hsa-miR-588, hsa-miR-510-5p, hsa-miR-24-2-5p, hsa-miR-571, hsa-miR-182-5p, hsa-miR-628-3p,
hsa-miR-382-5p, hsa-miR-1302, hsa-let-7a-5p, hsa-miR-409-5p, hsa-miR-549a-3p, hsa-miR-1324, hsa-miR-1305, hsa-miR-93-5p, hsa-miR-144-3p, hsa-miR-208b-3p, hsa-miR-496, hsa-miR-551b-5p, hsa-miR-224-5p, hsa-miR-345-5p, hsa-miR-221-3p, hsa-miR-128-3p, hsa-miR-760, hsa-miR-142-5p, hsa-miR-548d-3p, hsa-miR-944, hsa-miR-920, hsa-miR-1255b-5p, hsa-miR-658, hsa-miR-663a, hsa-miR-1247-5p,
hsa-miR-126-3p, hsa-miR-519e-5p, hsa-miR-20a-5p, hsa-miR-644a, hsa-miR-640, hsa-miR-33a-5p, hsa-miR-1908-5p, hsa-miR-1250-5p, hsa-miR-92a-3p, hsa-miR-1231, hsa-miR-223-5p, hsa-miR-654-5p, hsa-miR-214-5p, hsa-miR-129-5p, hsa-miR-940, hsa-miR-660-5p, hsa-miR-554, hsa-miR-374a-5p, hsa-miR-1251-5p, hsa-miR-585-3p, hsa-miR-1539, hsa-miR-125a-3p, hsa-miR-448, hsa-miR-1249-3p, hsa-miR-132-5p,
hsa-miR-581, hsa-miR-1296-5p, hsa-miR-218-1-3p, hsa-miR-367-5p, hsa-miR-1282, hsa-miR-33b-5p, hsa-miR-32-5p, hsa-miR-17-5p, hsa-miR-136-5p, hsa-miR-362-5p, hsa-miR-1301-3p
